Set: enlarged ovary
Species: Mus musculus (genes given as human orthologs)
Database: Harmonizome dataset MPO Gene-Phenotype Associations
Description: increased size of the female reproductive gland containing the germ cells (Mammalian Phenotype Ontology, MP_0004832)
Link: http://www.informatics.jax.org/searches/Phat.cgi?id=MP:0004832
Set type: phenotype
Association: gene-phenotype associations from phenotyping studies of knockout mice
Measurement: association by various assays depending on phenotype

Genes (15):
CHST8, ACSL4, AMH, PCYT1B, TIPARP, TIAL1, FOXO3, MEN1, CDKN1B, NR1H3, MCM9, STAR, KIT, DDX20, INHA
